# negative regulation of ascospore formation

Organism: Candida albicans SC5314
Source: Gene Ontology annotations
Aspect: biological process
Evidence codes: IEA electronic annotation

Any process that stops, prevents, or reduces the frequency, rate or extent of ascospore formation, a process in which a sexual spore, named ascospore, from Ascomycete fungi was produced inside an ascus.

Genes annotated directly (1):
- CLB2 (B-type cyclin): acts upstream of or within, IEA

Identifier: GO:0075297
Parent terms: is a negative regulation of cell development; is a negative regulation of cell cycle process; is a regulation of ascospore formation; is a negative regulation of sexual sporulation resulting in formation of a cellular spore
Regulates: negatively regulates ascospore formation
